Organism: Homo sapiens
Source: Harmonizome dataset Allen Brain Atlas Adult Human Brain Tissue Gene Expression Profiles
Set type: tissue
Association: gene-tissue associations by differential expression of gene across tissues
Measurement: gene expression by microarray

High expression (1253):
NALCN, PADI6, NLN, SIL1, IL37, ZNHIT1, TMEM230, PRSS36, SLC39A6, AGPS, HCRT, ZNF705A, SBDS, POT1, ACTL8, TMEM41B, OR8B8, UQCC6, RSU1, WBP4, RRN3P2, MKS1, FRMPD1, SMIM14, GNAI1,
SNX30, RIMOC1, JKAMP, NHLRC3, C5orf15, ZNF705D, OR5M9, PARN, ZNF75D, TFG, GET1, PMCH, SNX4, GPD1L, SLC29A3, TMCO1, YIPF5, TRAM1L1, SLC35A5, CEP70, TUBA1A, GNAI3, APCDD1, FAIM, MIA2,
CEP170, SPPL2C, CTAGE11P, FAM221A, LOC727916, NEB, GCA, PTP4A1, TTC27, IGFBP3, HINT3, FOXN2, RAB10, RRAGA, TRAPPC2L, CTAGE9, MYBPC2, CPB1, SALL4, CFAP144P1, SWSAP1, ZNF22, QRFPR, TAGAP, RAP1B,
CPEB2, SLC71A1, POC5, PITHD1, PIK3R4, TUBA3D, SELENOF, MCTP2, HDC, KLHL4, TMED7, ANKIB1, SCCPDH, HAND2, DPYD, SELENOT, KLK4, TICAM2, VBP1, DOLPP1, RP1L1, CTAGE6, PIGN, AGA, FDFT1,
PAOX, DNAJC14, BCKDHB, ATIC, LANCL1, YWHAQ, QPCT, GRN, AHCY, CMTR2, SYT6, LOC646890, EIF3J-DT, WSB1, VPS33A, CD164, SH3GL3, C11orf71, NTS, CDKN2A-AS1, CTAGE4, PSMD10, TMEM42, GABARAP, MAOB,
TRIM2, NRAS, GJB7, SCRN3, CD5, KIF2A, EIF2AK1, VPS13C, DHCR7, PPP2R2A, CADM2, SDS, ARMC10P1, ENPP4, PTPN12, SEC22C, KLHDC1, HAUS6, SPOCK3, INTS13, PSMB1, USP32, PAIP1, TALDO1, FAR1,
AMACR, SLC11A2, ASH2L, CDKN1C, BPNT2, ERBIN, SSTR1, RAB5A, HDAC11, AP3M1, MOSPD2, TUBB, EMC7, OR5AP2, ATP8A1, TUT7, CDC16, CEPT1, AKIRIN1, NOTUM, LRCH2, PSEN1, NRDC, SBDSP1, SRD5A3,
AP3B1, HMGN4, AK9, NCAPH, CRYL1, WDR5B, RNF139, PTPRM, SCARB2, TMED10, FBXO7, SCML2, POLI, BEST1, DUSP22, IDH1, ANXA3, MYH15, GLG1, STXBP3, MYOT, CYP7B1, GPBP1L1, RAD17, UEVLD,
SOCS4, SCAPER, CCDC90B, MSRB2, CRHBP, STRADB, TSG101, TMEM144, COG5, LOC100132831, KLHL7, CARF, INTS2, SLC9A9, ZNF708, HSDL1, BLOC1S2, MMS22L, ADH5, BNIP3L, CA2, DEGS1, SEL1L, RPS27L, DHRS4,
PTER, MKRN3, SUGT1, HDAC2, PAPSS1, PDK4, TXNDC9, KRTAP20-3, LINC02870, MFRP, KLHL32, PDE6H, EIF3J, HSP90B1, OMG, SLC6A15, NIPSNAP3A, ZNF568, DEPDC4, ERI1, DIMT1, TPP1, URB1-DT, CD55, CPD,
MAP4K5, LOC642441, MEIG1, FAM177A1, MID1IP1, SNX19, ATG4C, OR8S1, IL26, RETSAT, PBLD, PITX2, DBNDD2, CLCA4, SNX7, NEK3, SLC25A1, UBE4A, ADAMTS7P3, TM9SF3, SEPTIN7, UQCC3, IL13RA2, PRMT2, CCP110,
MRPL40, ZPR1, PCCB, HCCAT5, FZD5, CPOX, SCD, ITIH6, JAM3, SEMA4D, CTAGE1, ARPC5, COX7A2L, EXOC2, DOCK10, MIGA1, SEC23IP, CDH19, CACNA2D1, CST7, NORAD, SLC31A2, ASB15, GLT8D1, CHRNA7,
TMEM14A, TBC1D15, FAM13C, TMEM248, BET1, TBCB, CYB5R2, RAB9BP1, PCYOX1, KLC1, SLC4A7, SWI5, WASHC3, DHRSX, YTHDF2, CLDND1, TMEM235, BARX2, LRTM3, PPP1R1C, TCP1, DICER1, TRAPPC4, SLC25A24, HSD17B7,
ACSL4, CD9, ABCA8, THAP5, ASB12, ZBTB11-AS1, KIAA1755, MYO6, ABHD17B, DKK1, NEK7, SPG21, SLC25A39, UTP20, TMTC2, SGO2, TUBBP6, PIGK, MESD, SCOC, PLK4, TSN, DLEU7, SARAF, ARMC1,
DNAJC13, SENP2, NPB, SNX9, FDPS, ACAD11, CETN3, TEX264, WDR27, LYPD6, RBP7, DYNC1I1, CKS1B, WDPCP, RCL1, TLE4, SLC25A2, OAT, C21orf91, PCDH18, CDC50A, PDE6D, CNPY2, TCFL5, CIAO2B,
LRP2, TBX3, SLCO1A2, HEMK2, TSBP1, UFD1, GINM1, KEAP1, SFR1, CYP51A1, ATP6V0E1, CNPY3, SPOPL, SAR1A, SECISBP2L, CPS1, C1GALT1, ADSS2, SLC18A2, ANKRD22, SCAMP1, GOLGA7, TRAPPC13, TMEM165, HSPE1,
ZFYVE16, LPAR1, MYADM, NSUN3, TTLL7, POC1B, SETD9, SEMA3C, DEPDC7, HSD17B7P2, GPC3, SLC71A2, TATDN3, PCLAF, GPRC5B, POGLUT1, TMEM126B, NCOA4, VPS4B, PLCE1, FLJ37035, AP5M1, ZMYM2, ANAPC5, HSPA2,
HHATL, HTATIP2, ALG5, SV2C, NEDD1, RNF181, ACTG1, RNF114, RAMP3, SOX10, UGT2B28, RBPJ, SPTLC1, DIP2B, ARV1, PTS, SPAST, ZDHHC20, SOX30, LOC100131482, ARPC1A, HTR6, DUS4L, CMTM5, LAMP2,
ANKRD27, SGCE, TARP, DYNC1I2P1, PRDX1, GAMT, IKZF5, PDGFA, OPALIN, MTM1, UBA6, SEC63, CPA3, PPP1R27, FUT8, OSTC, PLOD2, ZNF765, VAT1, ZNF208, SLF2, SLC25A46, ODR4, ZMPSTE24, SGK1,
OMA1, RPS6KC1, CPM, GAB3, TWF1, GPC4, HEBP1, RNASE1, USO1, TMEM64, LINC00320, PRRG1, SURF1, EME2, GALC, TMEM170A, NOL3, TMEM106B, GGPS1, DNAJB6, OR2M3, FAM107B, ATP10B, POTEKP, RRAGB,
PSG11, ACER3, RPN1, FGL1, OR2T27, ATP8A2, CCT5, ZNF174, ARMCX6, MAGED1, UBR2, FABP6, SEPSECS, LACTB2, UFL1, GEMIN8, ZNHIT6, NPC1, TMEM168, KIF5B, APLP2, TRIM27, SHC4, LARP4, BUB3,
LPCAT2, ABCE1, LPGAT1, POLR2G, RTCB, FBXO15, ADIPOR2, ATG3, SSR4, ATF6, COPS2, ZBED10P, C4orf36, FIRRE, SQLE, LOC645195, GFPT1, COL4A5, EDIL3, IFT80, MEGF10, GLIPR1L2, CBFB, LOC79160, LINC02914,
CELF6, LIPA, ENDOD1, DPY30, EVI2A, HHIP, PSMD14, TPPP3, CBR1, INTS7, TRAM1, KPNA2, DCUN1D4, CRYZ, NME9, FAN1, PLOD3, ANXA5, PLAAT3, PSMB4, ASCC1, EIF4A1, LOC100132306, SLAIN1, ORMDL2,
PIK3IP1, TSC22D4, APIP, MAOA, NID1, NCBP1, DPYSL3, HPS3, TMEM38B, ANXA4, NEK1, ARF4, SENP6, LOC100270746, BTF3L4, SETD4, VRK2, CERS2, RHOU, SPAG9, GOLT1B, LACC1, ISG20, CCDC32, CXorf38,
CENPN, CIAO2A, CCDC122, AAR2, STAM2, NOL7, CFAP97, MRPL32, GPR37, PEX12, MAGT1, NBR1, XPNPEP3, C1GALT1C1, EIF4A1P6, SRP14, NPSA, CPNE3, TRIM59, ST13, CCNE2, PLPP1, NOX5, RBPJP6, RREB1,
SHTN1, ATPSCKMT, CYP27A1, TMEM59, RNF14, TMEM179B, TSEN34, SCG2, SLC35D2, SPCS1, SDE2, ZKSCAN2, SMAP1, YIPF6, CUTC, ZBTB7B, VLDLR, TRIP12, MLH3, GPR148, RCN2, TSGA10, CLIC1, BUD23, GNG2,
LGR5, STARD7, MFSD1, ETFRF1, LINC03122, NDN, IMPACT, TMEM35A, KLRC3, TMEM63B, TET2, HLA-G, EMC2, CSGALNACT2, ISM1, RMDN1, CTSL, TENT2, AP1M1, LOXL3, LOC441601, CDC73, SLC2A3P1, PRR18, CUTA,
LSM7, PODXL2, DPH3, FAAH, ZNF826P, SERINC1, SEM1, FGF14-AS2, BLID, ME2, SLC66A3, TPST1, CPSF3, ZZZ3, MRPL30, SLC12A2, TWSG1, ALG11, EGLN1, KIF11, TLR6, CLNS1A, SERINC5, HMGCS1, CRYAB,
TPRXL, DCAF17, CCDC88A, USP34, XIST, LIN28A, FLVCR1-DT, SAMD8, PBDC1, PDE12, C12orf76, PHLPP1, SPRTN, APOD, VAMP3, WDR44, HRH3, MGME1, CTNNA3, ADPGK, STARD7-AS1, HCRTR2, RABIF, GTF3C3, PMP22,
ARFGEF1, DNAJB9, PDE6B, CAPZA1, SLC25A20, FRYL, ARMC10, SUCO, ANLN, SEPTIN2, SLC50A1, ACSS2, PRDX4, TMEM260, RHEB, TDRD12, RTP4, MAP2K5, AIDA, NPHP3, GAB1, VMA21, RABL3, UBE2N, PRXL2C,
CPEB1, RUFY3, TP53BP1, SEC11C, RNF13, SLC25A21-AS1, MDM4, PDE5A, SPC25, EMG1, CMPK1, NSMCE1, ADISSP, GNL2, NTAQ1, FUCA1, SMC4, ATMIN, SLC10A7, HSD17B10, MYDGF, RGCC, WDR77, MAN2A1, DNAJC3,
ABHD1, HUWE1, ZNF713, PRKAR1A, TF, CERCAM, DHRS4L1, DMAC2L, PIGT, HADHA, CALCR, ACTR3, PRKACB, PLEKHG4, G6PC3, LCN9, STAMBP, APLP1, LOC100131564, INSIG1, MAL, ID3, CHEK1, THNSL2, PHLDB1,
POLR2C, ALOX12P2, OSCAR, FAM91A1, ZC2HC1C, CCSER2, SERPINA3, DDAH2, STX2, HSP90AA1, CNTNAP3, PALM2AKAP2, TTLL4, KIF6, TIMMDC1, TPH1, ALG8, LOC400750, IWS1, PPP2R5A, CARTPT, RCBTB2, CCDC13, ERLN, LOC728533,
PPIL3, RENBP, FAM3A, PDE8A, CXADRP3, THEM4, DNAJC6, NCAM1, FOLH1, ISCA1, FLJ38576, ATOX1, KRT13, ADAM10, LYPD6B, MFF, MAGEH1, DYNC1I2, USP17L8, C1orf122, OR13C5, CRADD, IRAK3, MAN1B1-DT, PLEKHG3,
LOC645752, PYCR1, SFT2D1, ACADM, PAK2, THBS2, CYP2U1, MAGED4B, OR2L13, HSD17B3, CFAP119, THAP9, ZDHHC9, EFNA1, SCAMP1-AS1, PGRMC1, OARD1, TMEM37, PAPOLA, FCHSD2, CCNB3, UBE2A, GCFC2, FMNL2, TCP11L2,
SUMF1, NRBP2, ARL6IP1, PIGY, CEP97, CD22, HSD17B4, CERS4, KDM6A, MAPRE1, BCAS2, CENPQ, CDT1, G3BP2, CNP, PDCD10, PRKCQ-AS1, GALNT15, CEP170P1, MAP7, TASOR2, HMGCLL1, SNRPD3, PJA2, ANO4,
AZGP1, LOC732272, PSME4, TMEM17, FIG4, TSPAN8, PLIN3, ARFIP1, KRCC1, UTP25, STX18, TMC7, UAP1L1, PAQR4, SAMHD1, OSER1, C9orf85, TUSC1, TMEM79, MRPL51, SEC11A, LOC124685, CLDN11, ELP2, KBTBD2,
ABCC11, STX7, LOC100129361, ZFP90, RNF125, UBE2Q2, APOBEC3F, DYNC1LI2, GPX3, MTHFD2L, INPP1, NUDT13, TOR1AIP2, CATSPERT, DPH3P1, GOLM2, KLHL27, SNX6, FOLH1B, FIRRM, RER1, LOC100128816, XKR9, AAMDC, TUBB4A,
ACSL1, SNX5, MASTL, CCDC50, KCNH8, P4HA2, ELOVL5, FAM3D, ASNSD1, CREBL2, ATP10D, BMP2K, ZNF527, COL9A3, OR1D5, AMER2, BOK, ATXN3, C14orf119, FLJ21408, LOC389834, ZBTB25, HSPA1L, CD99P1, ERAP2,
PAIP2B, GFM1, NUDCD2, GHDC, UBXN4, MOCS1, SPESP1, SIM1, SLC49A4, GTPBP8, PRPF18, NAGK, TEK, IGSF1, SREBF1, PEX39, CPT2, HNRNPK, IGF2BP1, TERF2IP, SERPINB6, NINJ2, DIABLO, CMC2, RETREG1,
SLC35E3, MAGEA12, ETNK1, TMEM47, SGMS1, CCNH, TMEM167B, SMC2, PLPP2, CNTNAP4, POLR2M, MANEA, GLDN, CAT, PSMD9, STK3, SMIM10L2A, LOC399815, UBIAD1, HAPLN2, CD200, SYNGR2, LRRC1, GOLPH3L, PSAT1,
EIF4G2, DAAM1, VPS26C, BPHL, AKTIP, LAMP1, MCFD2, CUEDC1, C16orf82, CAPN3, FATE1, SAR1B, DOK5, FABP1, AMD1, NENF, RAB31, PSMB2, KIFAP3, NFE2, UBL5, MOG, HBS1L, P4HA1, TUBB3,
TRMT112, PRPSAP1, MSMO1, PIEZO2, SMIM15, RPL23AP7, NOLC1, KCTD18, PICALM, DAD1, SGCD, MCAT, DHRS2, FAM114A2, DMXL1, ENY2, PLP1, ERMN, LAPTM4A, ARLN, E2F5, TYMS, DERL2, SMC6, GEN1,
ZNF471, SPCS3, PTRHD1, GULP1, CFTR, NSUN2, PDE1C, ZAP70, DYNLL1, BPGM, PPID, SGPP1, SLC25A13, CTXN2, ACYP2, ZNF571, LYPLAL1, FAM110B, ODAPH, MORF4L2, TMEM229A, ZNF529, ALG10, NPNT, ZNF146,
WDR48, GPM6B, DNAJC19, DEFB123, CYLD, TXNL4A, EIF5, UFM1, CLDN1, EIF3I, ENPP2, ITGA2, PLXNB3, TLR10, LITAF, PDIA4, CAVIN4, CCT6B, ZNF227, IFNGR1, LRRC58, LIG3, ASB1, ACP5, ADGRF1,
LOC149351, OTP, LOC100130256, SYPL1, PKD1L2, RBAKDN, CCDC89, DCAF13, MFSD8, NUDT21, AKR1B10, PSMB6, CTNNA1, TJP2, MYF6, ELL2, PEX2, ZNF676, CIB1, GJA9, EID1, DIPK1A, CETN2, CHRNA5, CP,
MTMR6, PPP1R36, CALB2, DST, SGMS2, SERPINB1, GTF2A2, HAUS2, LEPROT, SLC35A2, SNHG32, BMI1, AKAP19, GNG8, ARHGAP21, TAC1, TMEM98, SLC44A1, TP53TG1, CPAMD8, ZNF10, H2AC6, DUSP9, GEMIN5, OSTCP2,
WDR7, IKZF2, NDFIP1, RPA1, C9orf43, GAL3ST2, PAFAH2, CYP4F12, CDS2, TRIM58, SPARC, DLL1, GPR84, TXNRD1, GRHPR, EFHD1, TRMT112P6, MRPL19, TTYH2, RTL8A, RABAC1, LINC01347, RNF7, UBA52, CNTNAP3P2,
PACC1, ACTL6A, FAM194C, H2AJ, REEP1, GNPTG, USP40, CST2, MDN1, SLC35B3, CD46, POLR3G, C18orf54, TXNDC5, ENOSF1, SEC23A, NKAP, SAP18, CD63, TMEFF1, CILK1, RAD51B, AK3, LOC389607, LIN7B,
TCN1, PEG10, PEX19, RSRP1, ZBTB33, ADA, ME1, SLC38A9, DHRS4-AS1, PPP1R2, BBS9, AGTPBP1, SPG11, ADCYAP1, DIPK2A, ADAMTS4, GANC, ACSM5, COPE, FXR1, ATP7A, PRKCQ, TSEN15, ULK4P3, OR6V1,
RACGAP1, UBE2J1, PXK

Low expression (357):
STAB1, HELZ, RIPPLY3, IRF2BP1, ZNF511, C1QTNF2, TAPBP, GOLGA2P7, CABIN1, TNRC18, ZNF574, ENTR1P2, C10orf95, TNFRSF4, OXLD1, JDP2, ZNF764, MTCP1, OR2A5, SERTAD1, CYP1A1, ZNF48, CLUHP3, STK11, GAS2L1,
HBM, CHFR, FLJ33534, ZNF777, SLC13A4, AANAT, KRTAP4-2, FFAR2, ITGB1BP2, CAPN10, LOC440461, ITIH4, SLC43A2, FGF23, CIZ1, DRD3, MAFA, GCGR, LAMC1, CDK11B, ZC3H3, ARHGAP10, CARM1, TPM1, CDH24,
LZTS3, URGCP, ITGA8, PABPN1, AMH, SMTNL2, LOC100131289, NAT14, AKAP8, APC2, AGFG2, ZNF346, ZNF862, GMPPB, ERICH6, RAI2, RIOX1, LOC643923, PEX6, MXRA7, FHL3, DND1P2, KRTAP1-4, NFYC, EPHB3,
ATN1, MTMR14, ATXN7L2, LOC100130856, TG, HSD17B1, SASH3, TMC5, TMPRSS9, ASB2, NAA40, PANX2, TMEM86B, KDM5C, LMTK3, SNX20, FAM167B, COL6A2, SPC24, IGSF9B, KLHL36, MTA1, RAB35, NT5C1A, GBGT1,
FIBCD1, SUPV3L1, VCX2, VWA5B2, TPCN2, UPP2, EFR3B, GAS2L1P2, GBF1, MORN1, MAGIX, CFAP299, FAM110C, SCUBE1, IL38, CCNB2, SFXN5, ZNF71, COL5A3, ROBO4, SLC35E1, ZNF598, ST3GAL2, ZNF513, UPK3A,
COLEC11, ZNF876P, AHDC1, PRR5-ARHGAP8, DPP6, LOC730153, BAHD1, ADAMTS14, WDR4, STARD5, CAMP, UBE2O, FMNL3, MC1R, VCX, OR7G2, ARID3C, LRRK1, TFAP2C, MGAT5B, ZSCAN5B, MOSMO, MAZ, CACNA1F, NR4A1,
PVRIG, SCAP, DTX3, PPP1R16A, GPR158, SLC47A1, IL7R, LINC00615, GGA2, WIPF3, KCNK4, NLGN2, ODAD3, ATP8B2, SLC45A1, RPS6KA4, FOXD4, TEF, MSL3B, PLA2G2C, CACNA1A, CES2, FOXD3, TMEM105, MNS1,
SPTBN4, SNED1, PROSER3, NSD1, MIGA2, TEDC2, SLC25A5-AS1, GMEB2, PRR14, ZNF202, ZSWIM9, SPACA1, CD2, LEO1, RAD9A, NRM, LINC00689, ACSL6, DLGAP3, PRKCE, USP4, MAN1C1, CCDC57, GRM4, TNK2,
SLC45A4, BMP6, TFE3, TTYH3, DKFZp434L192, LOC653602, EP400, TNPO2, PPP1R9B, KCNG1, TAF1C, PNKD, PGP, CHST10, MAEL, SOCS2, ZNF787, LOC729732, RPL3L, MYO5C, SYT12, WNT8A, SPRED3, GIGYF1, ZNF575,
SULT1A2, KCTD6, SMCO2, NPFFR1, MAPK7, ATAD3A, RIN1, CTAG1B, A4GALT, PELI3, ANKRD26, MRGBP, RIMS4, SPATA31C1, NCOR2, SEBOX, PRCD, KDM5D, ST3GAL3, FAM222B, C1QTNF4, KIF3B, SUGP2, SIPA1L3, ARVP6125,
PLEKHG2, C11orf86, ZBTB45, TM9SF4, MYPOP, MBD1, LOC284009, NEU3, TOR2A, COL4A1, FBXL6, LOC100128361, RASSF3, CAMTA2, SMCP, CBX6, ENSA, CBR3, TMEM145, PIP5K1C, NEURL3, TRIM40, HS3ST3B1, DDIT4L, FLJ20712,
PAX7, PLEC, PLEKHG5, SH3GL1, TLL1, SLC4A9, EML6, OR10H1, TP53AIP1, KMT5C, LRRC8E, PCNX3, SH3BP1, PTGR3, DSP, PRMT8, SLC25A19, SPTBN2, FANCG, PTPN3, TBC1D31, ZNF628, CNOT12, OR10Q1, TAF6,
TENT5B, CABP2, COL23A1, FBXO41, PTK7, CRHR2, PKD1, IL17RC, SYCN, ARMC5, PROKR2, STX1B, MAP3K10, CCDC51, GLE1, TACC3, CNNM1, LYZL6, OR4C12, IMPG1, FBXW12, SMN2, SIAH3, ZIC5, RITA1,
CXCR1, MED22, TBC1D8, ZNF771, SEMA6B, ITGA7, RIPOR1, PPP1R37, OR1L4, NFKBIL1, TBC1D1, RTN4RL2, PROCR, MTMR3, CRYBB2P1, DGKI, GHRLOS, FBXL12, SMYD5, TMEM132E, OPA3, ZMIZ2, DUSP8, NAGPA, PCOLCE,
KLC4, CRY2, LOC643201, PRDM4, TIAM1, RNF208, TNRC6B

Set: pallidohypothalamic nucleus, left
